histone H4 acetyltransferase activity (GO:0010485)
Mus musculus, miEAA, GO Annotations indirect mature

microRNAs (44):
mmu-let-7b-5p, mmu-miR-129-1-3p, mmu-miR-129-2-3p, mmu-miR-132-3p, mmu-miR-149-5p, mmu-miR-15a-5p, mmu-miR-17-5p, mmu-miR-1896, mmu-miR-19b-3p, mmu-miR-1b-5p, mmu-miR-20a-5p, mmu-miR-24-3p, mmu-miR-26a-5p, mmu-miR-297a-5p, mmu-miR-301b-3p, mmu-miR-3071-5p, mmu-miR-3086-3p, mmu-miR-326-3p, mmu-miR-330-5p, mmu-miR-335-5p, mmu-miR-340-5p, mmu-miR-344d-3p, mmu-miR-344e-3p, mmu-miR-377-3p, mmu-miR-381-3p,
mmu-miR-3971, mmu-miR-410-3p, mmu-miR-425-5p, mmu-miR-451a, mmu-miR-466f-3p, mmu-miR-466l-3p, mmu-miR-466m-3p, mmu-miR-466o-3p, mmu-miR-467b-5p, mmu-miR-467e-5p, mmu-miR-467h, mmu-miR-5098, mmu-miR-532-3p, mmu-miR-539-3p, mmu-miR-590-3p, mmu-miR-673-3p, mmu-miR-692, mmu-miR-758-3p, mmu-miR-7b-5p
